# Hypolysinemia

Organism: Homo sapiens
Source: Human Phenotype Ontology gene annotations

The concentration of lysine in the blood circulation is below the lower limit of normal.

Genes with this phenotype in their diseases (1):
- SLC7A7 (solute carrier family 7 member 7): lysinuric protein intolerance (OMIM:222700, 10/10)

Identifier: HP:0500142
Synonyms: Decreased blood lysine; Decreased lysine concentration; Decreased lysine level; Decreased lysine level in blood; Low blood lysine levels; Reduced lysine concentration
Parent terms: is a Abnormal circulating lysine concentration
